villus
Homo sapiens, Harmonizome dataset GeneRIF Biological Term Annotations

Any of the small, slender, vascular projections that increase the surface area of a membrane. Important villous membranes include the placenta and the mucous-membrane coating of the small intestine. Each villus has a central core composed of one artery and one vein, a strand of muscle, a centrally located lymphatic capillary, and connective tissue that adds support to the structures. Covering the core of a villus is the surface mucous-membrane layer. This is mainly composed of two cell types: tall, narrow, columnar cells and goblet cells. (BRENDA Tissue and Enzyme Source Ontology, BTO_0003121)

Set type: biological term
Association: gene-biological term associations from literature-supported statements describing functions of genes
Measurement: association by literature curation

Genes (14):
- TNFRSF1A (TNF receptor superfamily member 1A)
- IHH (Indian hedgehog signaling molecule)
- ANGPT1 (angiopoietin 1)
- CCL2 (C-C motif chemokine ligand 2)
- ANGPT2 (angiopoietin 2)
- CYP24A1 (cytochrome P450 family 24 subfamily A member 1)
- MEST (mesoderm specific transcript)
- ACSL5 (acyl-CoA synthetase long chain family member 5)
- ATF4 (activating transcription factor 4)
- VEGFA (vascular endothelial growth factor A)
- CXCL12 (C-X-C motif chemokine ligand 12)
- LGALS1 (galectin 1)
- PML (PML nuclear body scaffold)
- CCL5 (C-C motif chemokine ligand 5)
